Organism: Homo sapiens
Source: Enrichr library Virus-Host PPI P-HIPSTer 2020
Set type: human proteins that interact, or are predicted to interact, with a virus or viral protein
Resource: http://phipster.org/

Genes (10):
- BAG3 (BAG cochaperone 3)
- BRCA1 (BRCA1 DNA repair associated)
- ESR1 (estrogen receptor 1)
- SFN (stratifin)
- YWHAB (tyrosine 3-monooxygenase/tryptophan 5-monooxygenase activation protein beta)
- YWHAE (tyrosine 3-monooxygenase/tryptophan 5-monooxygenase activation protein epsilon)
- YWHAG (tyrosine 3-monooxygenase/tryptophan 5-monooxygenase activation protein gamma)
- YWHAH (tyrosine 3-monooxygenase/tryptophan 5-monooxygenase activation protein eta)
- YWHAQ (tyrosine 3-monooxygenase/tryptophan 5-monooxygenase activation protein theta)
- YWHAZ (tyrosine 3-monooxygenase/tryptophan 5-monooxygenase activation protein zeta)

Gene list: Human papillomavirus 152 early protein E6 (gene: E6)
